Gene list: Xx Males
Species: Homo sapiens
Database: Harmonizome dataset DisGeNET Gene-Disease Associations
Link: https://www.disgenet.org/browser/0/1/0/C0432475
Set type: disease
Association: gene-disease associations curated from genetic association studies
Measurement: genetic association by data aggregation from genome-wide association and other genetic association studies

Genes (28):
- RSPO1 (R-spondin 1)
- GJB2 (gap junction protein beta 2)
- PRKX (protein kinase cAMP-dependent X-linked catalytic subunit)
- SLC4A10 (solute carrier family 4 member 10)
- LYPD6 (LY6/PLAUR domain containing 6)
- SLC52A2 (solute carrier family 52 member 2)
- FSHR (follicle stimulating hormone receptor)
- STS (steroid sulfatase)
- ZFY (zinc finger protein Y-linked)
- SRY (sex determining region Y)
- KLKB1 (kallikrein B1)
- CD99 (CD99 molecule (Xg blood group))
- FOXL2 (forkhead box L2)
- NR1I2 (nuclear receptor subfamily 1 group I member 2)
- RSPO4 (R-spondin 4)
- AMH (anti-Mullerian hormone)
- GATA4 (GATA binding protein 4)
- AR (androgen receptor)
- SMS (spermine synthase)
- CD38 (CD38 molecule)
- NR0B1 (nuclear receptor subfamily 0 group B member 1)
- NR5A1 (nuclear receptor subfamily 5 group A member 1)
- UBL4A (ubiquitin like 4A)
- AGT (angiotensinogen)
- WDHD1 (WD repeat and HMG-box DNA binding protein 1)
- SOX3 (SRY-box transcription factor 3)
- F2R (coagulation factor II thrombin receptor)
- SOX9 (SRY-box transcription factor 9)
